SW 1417
Homo sapiens, Harmonizome dataset Klijn et al., Nat. Biotechnol., 2015 Cell Line Gene Expression Profiles

Set type: cell line
Association: gene-cell line associations by differential expression of gene across cell lines
Measurement: gene expression by RNA-seq

High expression (881):
C15orf62, LSMEM1, TUSC2, TMEM45B, BCL2L1, STT3B, GOLGA7B, TMEM214, RNF43, HOXA-AS3, MRGBP, KDM7A-DT, SEMA3B, CST3, LYRM1, SLC7A8, NKD2, SMIM3, TMEM198, RETREG2, IFRD2, SPNS2, GPSM2, CHPF, LOC399900,
DCUN1D3, UNC13A, MGAT5, ZBTB7A, LOC100288778, PTCH1, PPP1R26-AS1, S100A5, TMEM238, RHOU, LOC100507346, SLCO4A1-AS1, B3GNT2, ID2-AS1, ETV2, KAZALD1, TMEM139, WFS1, GMPPA, PLCD3, CTBP2, KATNIP, HOXB3, SLC2A1, KHK,
HOXB7, YWHAH-AS1, ZNRF3, SHF, NORAD, TSC22D1, C19orf48P, PRPF6, FBXL15, SLC9A3, LRCH1, SLC52A2, TAF10, GCC2, ROCK2, NAPG, NOTUM, HYAL2, KDM7A, AAMP, CTDSPL, ID1, ZSWIM3, CYTH2, SLCO4A1,
HOXB9, RALY, MST1R, BCL2L15, TMT1B, ELOB, SYS1, PRR7, HSD11B2, DNPEP, NUDT4, GRIP2, SLC9A3-OT1, DDAH2, ZFAND2B, SP3, CAB39L, MYH7B, MPHOSPH10, OXR1, ID2, GGH, NUDT22, PIWIL4, ACTR5,
RPS21, SLC30A1, CHCHD5, GPR35, NDUFA3, SRRM3, NKD1, NAPB, FBXL6, NHEJ1, NEBL, LOC100506860, DNTTIP1, ACTN4, PEX16, GCHFR, UBXN1, LRRC75A, PRR7-AS1, PKP4, SPOUT1, CGREF1, REPIN1, MIR4435-2HG, EEPD1,
ADNP, VPS51, MSX1, C20orf144, NUDT8, AQP6, C2orf92, OST4, DALRD3, ACOT8, AVEN, CHMP3, SUCO, OLA1, UCKL1, AHCY, RCN1, MISP, PRELID1, DISP2, SPR, RNF103-CHMP3, LRRC61, ACTR3C, HOXA5,
APEH, TMCC1, TSN, NIN, SNX9, SPIN2B, ASPSCR1, NAA80, TMEM191A, ENDOG, SLC2A1-DT, GPR155, SERPINF2, BMP4, GAD1, MAP2K6, MADD, RTKN, MPV17L2, SPHK2, MON1A, PDGFA, PTS, AXIN2, KIZ,
UQCC3, OGFR, RAPGEF4, XRN2, NFS1, SLC25A26, LINC00674, LRRC42, YIPF4, ARL4A, ERCC6L2, DRD4, LOC643072, TPGS1, MGC72080, TPRN, LSMEM2, INO80B, CDC34, OSBPL2, ADAP1, NGFR, NR1H2, PIGC, CPLX1,
NXT1, TMEM151A, RASSF7, CEMIP, EEF1B2, NDUFB2, CDKN3, SPATA25, BSN, UTP14A, SYS1-DBNDD2, PPP1R10, ROMO1, TSSC4, RNF123, KCNJ14, UFSP1, ZNHIT2, CD46, CTNNB1, FAM174C, GCC1, GSEC, COX5B, CEP72,
SLC7A6, LOC143188, FITM2, SCAND1, OAF, STMN3, TOM1L2, GSTK1, ACTR1B, DCBLD2, TCF20, SLIT1, RAB22A, PTPN3, LMBR1, PREB, LARGE2, IMPDH2, ARIH2, MEPCE, TTI1, LOC100652758, ANTKMT, RPL23AP64, GMEB2,
GSS, SLC35H1, GPX3, CCND1, MIR1229, TBC1D2B, CDHR2, ZNF277, NDUFB2-AS1, C2, RBM39, ARHGAP12, TANC1, TCF7, YAP1, PCMTD2, HYAL3, EFNA4, NDUFV1, PPP2R5C, SP6, PPP1R36, PCSK6, CENPW, CASS4,
ADCY3, IER5, DUSP28, TRMT112, FAHD2A, NEURL2, PLEKHB1, SLU7, SLMO2-ATP5E, MACROD1, TKFC, ABHD2, MUC3B, MTLN, LOC100506476, TRAIP, TRIB1, NFE2, ANKS6, STK16, ABHD11, ACOT11, ING5, AIFM3, PANX1,
DHX32, CRNKL1, IFITM2, ETV4, GSTP1, CSTF1, ATG16L1, TOGARAM2, PAQR4, FAT1, SERINC3, EFNA3, TRIM2, FHIP1B, GADD45B, KLC4, SNORA57, PMS2P9, VASP, LINC00910, ADORA2B, ATP5F1E, CLIC1, MSI2, NPAS2,
PRRG2, VGF, INTS5, VSIG10, HSPBP1, H2AC11, TRAPPC5, SULT2B1, PRAG1, SOX9, ZFYVE27, TSEN2, CYB561D2, GTF3A, DYNLRB1, PPDPF, DUSP18, ACSS2, CTNNBL1, DNAH3, ZC3H15, FIZ1, ZNF524, PDZD7, SFN,
MOCS3, SBSPON, MTSS1, DPP3, MSANTD4, DTX2P1-UPK3BP1-PMS2P11, NR1H3, NPRL2, MUC3A, TIPARP-AS1, CTDSP1, NELFCD, BICDL1, RTN2, ADRM1, CNPPD1, FTX, RNF149, DNAJC5, SH3D19, IPO7, SNORC, AGAP1, MPIG6B, CYB5B,
LOC100506114, PERP, PCSK7, ZFP36L2, CXXC5, G3BP1, FAM151A, LDLR, CHRNB2, LOC644656, RTF2, ATG13, LMTK2, INO80B-WBP1, MTG2, RDH5, DCPS, TREX2, ASB13, OAS3, ATG2A, CDK2AP2, C8orf82, LSM14B, ZFYVE19,
PAGR1, TOMM5, TRPT1, MIR4754, CDK5RAP1, DBNDD2, TP53TG5, MPL, TOB1, COL9A3, TRIM41, KRT18, GPRIN1, TMEM9B, LY6G5C, TRAF6, ST7-AS1, TLNRD1, CENPA, DDX27, ALS2CL, RAB10, NOXO1, PSD, WDR6,
CDH26, OAS1, ZNF335, TSPOAP1-AS1, ARL5A, ZNRD2-DT, ZNF688, ANKHD1, NLK, DIDO1, GLB1L2, MAP1LC3A, CLCC1, ALDH2, MAP3K8, QRICH1, OSBP, EIF3F, TNS4, SCG2, ANKHD1-EIF4EBP3, FDX2, SERTAD1, HM13, TMEM86A,
YBX2, OSBPL10, ANO1, P4HTM, TOLLIP, HP11026, SLC2A12, PIP4P1, NSMF, PRMT3, IFT25, TPD52L2, MMP24, SPRY4, CDKN1C, ZNF784, ACTL10, STAU1, PTK7, LNX2, COX17, SACK1E, MAPK8IP1, GARIN5A, HLA-F-AS1,
NAA30, CTU1, BLOC1S1-RDH5, CRIPT, ARL4D, ARHGAP42, ARFIP2, ATG3, TICAM1, FUT1, TMEM127, ARHGAP27, NDUFA10, SMYD5, PLEKHA3, HDAC4, ADO, TMSB10, ESRRA, SYT7, CMTR2, SERINC2, CDC42BPA, TES, LINC01126,
SLC2A8, SNTB1, GFM1, ANKMY1, UBE2C, RPRD1B, TPD52L1, NCOA5, CLPB, ULK3, DCXR, INAFM1, PPP1R2, MRPL49, AEN, POR, MRPL53, NPEPL1, ACAT2, BLOC1S1, NDUFA2, FAM131B, PTPN4, LRRC37A3, KLHL31,
TIPARP, LINC01816, CARNS1, SRA1, GZF1, MOSPD1, SPTLC2, HEXIM2, SLC39A3, LOC100507507, MKRN1, PPA1, LAGE3P1, THEM6, RELL2, SERINC5, NOP53, ZNF205, KRT8, LY75-CD302, NABP2, FUT4, CHMP4B, RBM42, NR4A2,
TMEM115, TM9SF4, GAS6, ADIRF, TOMM34, ERCC3, STX5, ADIRF-AS1, DNAJC30, NFE2L3, NUB1, YWHAB, STX3, ZDHHC23, ABLIM2, DRAP1, NUTM2A-AS1, BBC3, ZNF787, TIGD3, CDC14A, CENATAC, NDFIP1, ATOX1, NCOA6,
TMPRSS9, SAMD10, SLC7A7, RPP14, FGF18, LSM4, MTIF3, EHBP1, MRPL52, LOC100129518, SIGIRR, MLLT6, SNHG11, SLC25A39, GNB1L, ABHD12, CLTB, PAFAH1B2, MAF1, HKDC1, BMP6, FUT2, SLC35E4, LINC03040, RBKS,
MLH3, TAF6L, SLC4A3, ATP5F1D, CHMP2A, ABCF2, MZT1, C11ORF48, MOSMO, EMC10, AAR2, IRF3, METTL27, RFXANK, MVB12A, PARP6, LRRC1, IL23A, LOC100268168, ENDOD1, TRNT1, ANKH, CUX1, RPS27A, HAUS5,
PLEKHA1, NAA20, RPL18, PABIR3, TAF4, PABIR2, MRPL17, LOC100506235, TMC4, PPP1CA, CORO1B, CFL1, BICDL3P, LINC00673, HLA-A, DHCR7, LOC100505991, POLR2L, STK4-DT, LEKR1, MSL3B, IVD, CIAO1, RAB17, UQCC1,
MXD3, CADM4, RPP25, LOC728975, ST3GAL4, RALGAPB, CDK5, NSDHL, THAP4, ZSWIM1, F12, SRSF8, NHP2, CCDC50, SEZ6L2, PDK3, PHLDB2, FTH1, POLR1F, SHB, COX8A, FAM86HP, TYSND1, OGFRP1, CCNQ,
ACTR3B, PARD3B, BATF2, LOC100505666, TPRKB, SLC6A6, MYRF, CRAT, PPARD, NOXA1, DDR1, DLX4, ADI1, LGALS4, TRPC4AP, LIMK2, HIF1AN, ATP9A, NOS1AP, SLC39A5, WASL, LAMB2P1, IGBP1, SYP, ACAD8,
S100A13, ZNF800, KAT5, VTI1A, PPP1R14B, ZPR1, NIPA1, DCAF11, EPHA10, ARIH2OS, IDNK, RHOF, ZNF707, USF2, BAMBI, PTRHD1, C14orf93, MRPL11, KLF4, GRHL3, AGBL5, PDE6D, EBPL, TSGA10, CAPZA2,
PDRG1, NUDT14, TSHZ1, YIF1A, SLC35D2, SFT2D3, LONRF3, FGFR4, EPCAM, PATL1, CDHR5, PGP, RPL37, GLS, NET1, TMEM258, ORC2, SPATA2, SYTL2, TERF2, GTF2F2, LMTK1, MAPKAPK3, SNRPD2, MYPOP,
TPT1, VIL1, ABTB2, ELMO3, OSBP2, LGALS8-AS1, MZT2A, GREP1, PHYKPL, SLC34A3, D2HGDH, KEAP1, SNORA31, LMTK3, RPS13, SERPINE2, ALDH16A1, ERGIC3, PSMA7, HPDL, LOC100132215, ETFB, NECAB3, ZBTB11-AS1, TGFBR2,
PPP1R26, DPY30, YTHDF1, DNLZ, EGR2, ZFPL1, PPFIA3, TRAF5, SLC67A2, PABPC1L, LINC01134, TNFRSF12A, NME6, MANEAL, ABHD16B, LIF, MFSD6, ARF5, PPP4R3B, COX20, EIPR1, POLR2J, RNF44, ZNF746, ZFTRAF1,
ATXN7L1, NGEF, H2BC5, PRELID3B, MIR611, GNG13, LINC00933, RAB43, THG1L, IRF2BP1, WASH2P, ARHGAP27P1, TFDP2, KLF10, ZDHHC24, TIMM10B, DHRS2, AK3, PLPP2, SETD9, RPL28, PRICKLE4, FREY1, TMEM120B, MAP3K11,
RUNDC3A, AGMAT, C2orf15, GLCE, DTYMK, STX16-NPEPL1, MYO1B, GNG7, ELMO2, DND1, SNORA63, PKM, WDR55, SLC39A4, CEBPZ, DECR2, CCDC9, SERPINI1, DCTN4, EPB41L4A, ECSIT, SORL1, FAM117B, RPL14, LGALS3,
ARL4C, TSNARE1, BCL9L, GTF2IRD1, PTGES2, APBB2, DUS3L, TCF7L2, ARFGEF2, MZT2B, SLC11A1, SAC3D1, TSPAN1, PXMP4, EFNB1, IFITM10, IER3, EHF, UBXN2A, PFDN4, GNPDA1, MAPRE3, ORC4, NMRAL1, THUMPD2,
CCDC9B, SAE1, SNORA1, ARHGAP5-AS1, APBB3, TIRAP

Low expression (700):
ZNF732, PPT1, USP33, ABCA11P, PIK3R1, GLT8D1, RBM43, AURKC, SYN1, ZNF721, ACTR8, DDHD2, ATXN7L3B, PGAP1, NSD3, FECH, NPR1, GOLGA7, ZNF8, TRAPPC2B, SPATA17, ARMC2, GK, GNRHR, ZNF137P,
ADH5, LOC390806, CHD3, ZNF177, RFT1, ELP3, ASH2L, WDR82, ARSK, PEAK1, DCP1A, INTS9, LOC100506276, TMEM220, ERLIN2, SNX3, ARK2N, NHLH1, C5orf15, PPM1K, RNF24, XPO7, CDC42, HDIP1, DNAI7,
MIR4775, TRAF3IP2-AS1, TRAFD1, P2RX4, DENND6A, MTMR7, UBA6-DT, ZNF548, TKT, MAN1C1, TWF2, FAM13A-AS1, ROPN1L, SEC63, DCTN2, MAP7D1, CCDC162P, ZNF547, SSBP2, RSPH4A, PLPP1, POLI, CCNYL1, TRIM69, CRYZL1,
CEP57L1, HESX1, GSR, ZNF561-AS1, POTEKP, TPGS2, VN1R1, EBF4, ZNF559-ZNF177, VPS37A, TM2D2, CLN8, ZNF461, SGTB, TRAPPC8, TSPYL1, KCTD9, WBP11P1, POLR3D, SLC60A2, ATG10, ZBTB24, ZNF543, NARS1, MAK16,
SNORD17, FAM151B, CCDC181, ELP2, FRY, LOC286367, DCAF1, KIAA0319, ARL17A, LEPROTL1, RNF122, STAT3, ZNF419, LMAN1, BRF2, USP27X, ZNF264, GLI1, THRAP3, ZNF578, NAP1L1, GPAT4, RWDD1, QSER1, STIMATE,
PKN1, CHIC2, HDAC2, CD164, GTF2E2, PCM1, TCEA3, ZNF701, NEK10, RAB29, BAG4, LMOD1, ITPR2, SNORD38A, NAALAD2, HVCN1, LOC730257, DYM, ZFP69B, SLC35D4, IFT81, LMLN, REV3L, SCML2, ME2,
DBT, SLC25A37, PRRC1, MTERF1, EXTL3, SNX27, ITGA2B, DONSON, RTCA-AS1, ZNF615, PSMB2, KDM4D, HSPA4L, SEPTIN3, SCPEP1, PAK1, NLN, DEMA1, TSPYL4, SLC46A3, SEPTIN6, REST, KATNAL2, RNF138, LOC100294341,
TTI2, MORF4L1, MED12L, PPIP5K2, LSM1, KPNA5, NRGN, ZNF544, ZNF395, CFAP96, TNKS, ZSCAN30, MIA3, CDC40, ZNF559, SNORD118, INTS8, TBC1D19, ZNF132, EEIG2, TIPRL, CEP162, LINC03124, RP2, TMEM107,
RPF2, ZZZ3, COPS5, PBRM1, FAM184A, ASAP3, SPMIP4, ATP2B4, IKZF2, BTN2A2, CCAR2, CCDC30, NEK4, LRRC70, TUBE1, SLMAP, GLT8D2, ATP23, HECTD2, BIN3, MCPH1, PIK3C3, LOC100134091, ADGRA2, CBY1,
ZNF271P, CLSTN1, RIT1, GDPD1, ZUP1, PIGN, USP6, HELZ, MIR761, LOC401010, ENTPD4, FOXP1, PJA2, STX17-AS1, ZFP14, AHCYL1, TAF11, GPR162, FIG4, IFNAR1, FAM13A, SPCS1, RNY5, FERRY3, TET1,
SH3BGR, ZNF134, R3HCC1, KLRG1, ATP5MC1, DIS3L, KRAS, ZNF83, ZNF718, ZNF595, LOC100506606, PIN4P1, SCAMP1, UTRN, ZNF211, NBPF8, EPS15L1, ACCS, SRRM1, TCTN2, HK2, OGFRL1, CNOT7, LOC100507250, BST1,
TRIM45, FUBP1, PRKACB, SCMH1, INTU, GLDC, ZNF605, FER1L5, VPS45, C6orf163, HMGN2P46, ZNF808, TAS2R19, CLN5, HSP90AA4P, MBD2, LMNB1, ZNF530, RANBP17, FRG1BP, MIGA1, LOC100289092, SGCE, S100PBP, MIB1,
USP2, SRSF4, ZNF527, ZNF420, SNX2, GNRH2, CRPPA, NUDT17, TBX21, NDST1, ZNF714, C20orf96, MGARP, SMS, NSL1, DNAJC12, SNRPB2, RLF, AFG1L, ZNF573, ATP5F1A, BTBD18, ZNF529, FER, RNASEL,
POC1A, MIR4461, SIKE1, KDM1A, UGGT2, BATF3, RAPGEF6, HUWE1, RGS10, SPEF1, GNL3, RUFY3, APPL1, GINS4, DISP1, MYCBP2, LOC389247, CCDC28B, LOC100507460, MAGI2, RBM15B, MFAP4, SPACDR, DACT3, DUSP19,
TRNAU1AP, GALNT2, PCOLCE, KANK1, KRR1, ETFDH, PPP3CC, CC2D1B, LOC257396, PER1, FAM120A2P, USP48, RRAGC, PLEKHH2, FIP1L1, DIPK1A, MANF, VPS35L, ZFP90, KIF2A, CMPK1, MNS1, SNORD84, TSEN15, ATXN10,
TACC1, TCTN1, NDRG3, BBS7, NSFL1C, NAGA, BTF3L4, ATP6V1B2, FBXO16, C4orf46, ZNG1F, CDC50A, ASPHD2, MBTPS2, BTN3A1, BDH2, TMEM200B, GRK3, ZNF221, TBC1D9, MCIDAS, AP3B1, YBX3P1, PFKP, FNBP1,
ZFP69, ODF2L, SFT2D1, LINC01023, CETN3, ZNF821, CHMP7, SESN1, DZIP3, RBPJ, DTNB, FKBP1A, ZNF772, TGS1, MPP2, CCDC25, MTCL3, ANKRD44, ARSB, DOCK3, RAP1GDS1, ZNF226, ARMCX6, WDR7, HLA-L,
NFYC, ZNF675, NISCH, ZNF304, SLC25A30, MANBA, CDC42SE1, CAPZB, ZNF507, PLCXD1, VCF2, DST, SARAF, SLAIN2, SRP19, MDN1, TMED5, PGRMC2, ANKRD13A, TBKBP1, FRA10AC1, MEGF11, TRPC1, ZNF550, MAPRE2,
VAT1, ZNF585A, GSTA4, CLIC4, CFAP53, RASSF2, TP53I13, LOC100505549, DCTN6, CEP126, BTN3A2, SLC5A4, C12orf57, RAP1A, FLJ37201, WASF2, C18orf32, PMS2P5, METTL21A, BOD1L1, TNFAIP8, HNRNPH3, IDH1-AS1, KDM5A, FCER1G,
VIPAS39, HMBOX1, MTMR9, RRAGD, NT5DC2, FGD1, PDE12, LYRM7, IPO5P1, TTLL7, TASOR, NOTCH2NLA, TMX3, STAB1, GAMT, NBPF10, ZNF26, MID1IP1, LOC100507071, NEIL2, HACE1, ARMCX3-AS1, ANAPC4, PHF7, TSC22D3,
NOTCH2, MOB1B, CTSF, YY2, PDE6B, MSL3, KRABD3, SEC24A, C18orf54, PPP2CB, CRSP8P, TAB1, ZBED8L, HERC3, TPST1, COMMD2, FAM227A, KLHL8, ELOVL6, PHC1, NIPSNAP3B, CDCA2, MTX3, UBE2K, SCAPER,
ZNF225, OSTC, NKIRAS2, RPS6KA3, ZRSR2, FAM229B, SLC26A11, FOXO3B, DZANK1, SOD1, ZNF254, ZNF227, ZBED11, PHEX, OXCT1, SNORD19, FRYL, LOC100287015, NBPF3, PIAS2, SEPTIN5, ENTPD5, TMEM50B, ASB14, C1QL4,
CABLES1, SLC7A2, ZNF512, SPARCL1, ERC1, PTCD2, RAD17, CNTLN, SKA1, DMXL1, USP27X-DT, ECE1, ENAH, RFESD, PLCL2, FAM241A, SLC25A27, ITSN1, HPSE, IER3IP1, SP140, PHGDH, APOL2, LPCAT1, ZNG1E,
TEX264, LINC01278, SDCBP, SYPL1, ARHGEF25, DDX47, ARMH1, NFIB, NRAS, FADS1, ZNF875, NRDC, TMEM9, SLC9A7, DIP2C, MORN3, LONRF1, CAMK1D, TMEM88, ZCCHC2, TMEM266, DLL3, HAUS1, RGS2, EPS15,
ZNF586, PIPSL, MIR3682, IRF2BPL, CSDE1, ERI1, RAB2A, BAK1, AMD1, NAT14, MAP3K15, EVL, TSNAXIP1, PIK3R3, PRDX4, TMEM225B, PHF3, PRPF38A, DAGLB, SMAD5, HCFC2, ASAH1, WDR19, CSNK2A1, FBXO42,
SLFNL1-AS1, DCUN1D4, SEC31A, STOM, COMMD8, CLCN5, ANKRD17, SENP6, ACSBG2, CTDSP2, KIF1B, PARP8, ERAP1, SLC30A4, SMC5-DT, SIAE, ZCCHC10, LYST, BTN3A3, ANK2, SLC44A2, MEIS1, HSPA4, ST3GAL5, NOCT,
ANP32E, CERCAM, SH3GLB1, ZBED4, PRR14L, NOMO2, NR3C1, GNL2, MSI1, MTFR1L, BCL2, RAD54L2, ZNF93, ITGAX, ATRN, RDM1, CNKSR3, WBP11, EFNB3, TBC1D32, ARNT, GPCPD1, ULK2, TXNL1, RETREG1,
MYO5A, USP13, GPR62, SMC1A, TMEM25, DHRS13, ZNF112, POC5, KRABD4, PPP2R3B, HMG20A, RAB33B, IFNAR2, OSCP1, ZNF286B, EMC1, SGCB, TFAP2E, TCEAL8, UBE2J2, FCRLB, STIMATE-MUSTN1, PIANP, SLC25A46, UBE2V2
